Moyamoya Disease
Homo sapiens, miEAA, HMDD precursor

microRNAs (4):
hsa-let-7c, hsa-mir-130a, hsa-mir-146a, hsa-mir-196a-2
